Organism: Caenorhabditis elegans
Source: Gene Ontology annotations
Aspect: biological process
Evidence codes: IBA biological aspect of ancestor

Genes annotated directly (1):
- W02F12.2 (Alkaline ceramidase): involved in, IBA

Further genes annotated to more specific terms (8):
- C29E4.10 (Putative galactocerebrosidase)
- gba-1 (Putative glucosylceramidase 1)
- gba-2 (Putative glucosylceramidase 2)
- gba-3 (Putative glucosylceramidase 3)
- gba-4 (Putative glucosylceramidase 4)
- hpo-13 (Non-lysosomal glucosylceramidase)
- mlt-8 (uncharacterized protein)
- R08F11.1 (Glycosyl-hydrolase family 116 catalytic region domain-containing protein;Non-lysosomal glucosylceramidase)

GO term: ceramide catabolic process
The chemical reactions and pathways resulting in the breakdown of ceramides, any N-acetylated sphingoid.
Identifier: GO:0046514
Synonyms: ceramide breakdown; ceramide catabolism; ceramide degradation
Parent terms: is a ceramide metabolic process; is a sphingolipid catabolic process
Child terms with annotated genes: ganglioside catabolic process (1); glycosylceramide catabolic process (7)
